GO term: spermine catabolic process
Species: Sus scrofa
Database: Gene Ontology annotations
Description: The chemical reactions and pathways resulting in the breakdown of spermine, a polybasic amine found in human sperm, in ribosomes and in some viruses and involved in nucleic acid packaging.
Identifier: GO:0046208
Synonyms: spermine breakdown; spermine catabolism; spermine degradation
Parent terms: is a polyamine catabolic process; is a spermine metabolic process
Aspect: biological process
Evidence codes: IBA biological aspect of ancestor; IEA electronic annotation

Genes annotated directly (2):
- PAOX (polyamine oxidase): involved in, IEA
- SMOX (spermine oxidase): involved in, IBA; IEA
